intracranial hypertension
Homo sapiens, Harmonizome dataset DISEASES Text-mining Gene-Disease Association Evidence Scores

Set type: disease
Association: gene-disease associations from automated text-mining of biomedical literature
Measurement: association by text-mining

Genes (555):
L1CAM, HYDIN, AQP4, GFAP, CRLF1, SPAG6, NRCAM, NAPA, SNPH, FOXC1, CCDC85C, AQP1, SYP, AFP, RFX4, ALB, NF1, FKTN, ENO2, KIAA0586, CNTN6, LRG1, DPCD, POMT2, AVP,
CEP120, POMT1, FGFR2, RICTOR, FOSB, PRB3, RFX3, CFAP52, NES, ASRGL1, PLAT, FGFR3, IFT56, VANGL2, F2, PIK3R2, DPRX, MNS1, AGBL4, NME7, TTLL6, PLG, SPEF2, MARK3, SPAG16,
CCDC85A, SLC25A16, MBP, AGAP3, AIF1, IFT46, SATB2, SPIN4, TGFB1, F5, TTLL1, POMC, AK7, PARP9, IRF6, IDS, DEFB127, RINL, MBOAT7, NFIA, FOXJ1, HLX, NPPA, F3, POMGNT1,
SFMBT1, IHH, OR10X1, IFT88, GJB6, SCAND2P, TTR, NFIX, ARFGEF2, PTGDS, BRD4, PAFAH1B1, PTER, ULK4, GNRH1, NCAN, MYO18A, PLAC1, FKRP, PTPRZ1, SRGAP3, S100B, PCM1, NPFFR2, SPAG17,
NME5, STK36, SACS, ADCK2, MTOR, ATXN1L, NOTCH1, CELSR2, FN1, PAFAH1B3, SUFU, SCLT1, AKT3, ST14, MYH10, PKD1L1, PACRG, PCDH18, CDH2, E2F5, RXYLT1, SLC6A5, HGFAC, IFT172, LAMC3,
FLNA, ETV2, CRPPA, PRL, TRIM3, SEC24D, PAFAH1B2, TMEM67, CCDC28B, DAG1, ACE, NONO, AP1S2, PTP4A2, CALB1, SLC6A11, EXOC5, CRP, CEP164, IGF1, RBFOX3, CHAT, CD4, ARID1B, KIF3A,
ATP8A2, CEBPZ, ECRG4, SST, MMP9, CCDC85B, AJUBA, DNAAF1, MYO9A, MTHFR, CCDC88C, PKD2, NMT1, PACS1, DOLK, NF2, FOXP2, NPY, GMPPB, ARSB, BICC1, NPFF, OFD1, PKD1, NGF,
REN, SNRPE, BARX1, TWSG1, TGFB2, OR10K1, SLC41A1, RRBP1, XRCC6, PRDM9, MAP3K4, FTH1, FTL, TRIM37, DBI, WLS, SPTAN1, IL1B, DMBX1, TF, GLUL, SNX10, TWIST1, MAPT, PRRC2A,
IL6, ALPP, AVPR2, MGAM, F8, TSC2, AAMP, GPC4, GLRB, RHOA, SHH, NTF3, SNX1, ASPSCR1, SCRT1, MSI2, OR2Y1, PIK3CG, BCAN, BDNF, POLL, SLCO6A1, ALPG, ALPL, LIG3,
PRICKLE2, ALG6, ADAMTSL2, MAP3K9, HCRT, FRY, ARSH, SRGAP2, MSX2, OLIG2, CPT2, MRS2, TH, CD79A, NR2E1, PROS1, INS, VAC14, SSR2, TAL2, AQP11, NPS, ADA, SLC38A5, TTL,
PSEN1, EN1, KIF27, CYS1, GLI3, SDHC, F7, TCIRG1, B3GLCT, TNF, FCGR1BP, CIC, MAPRE1, CRCP, NFIC, PTH, PRAMEF9, TMEM216, CCNE1, SEBOX, FAM120A, ADO, IDUA, PANX1, WTIP,
TNPO1, BOK, SUDS3, PARD3, HP, HPR, IGFBP3, PURA, PATJ, ADRA1D, CES1, VIT, ARVCF, MLX, IDH1, NPR2, SERPINB3, MAP2, APOE, NEFL, SH3PXD2B, CETN2, PDE1A, SOST, CC2D2A,
TP53, FGF2, LIAS, PTEN, CX3CL1, CDC42, B4GALT6, DNAH9, DCX, OR5K1, COL4A1, FUCA2, PROP1, SUCLA2, OTX2, AFDN, ADAMTS2, FZD3, SHOX, EBP, DES, GDNF, SLC7A11, GLRA1, FABP3,
AKR1D1, TJP1, ALDH1L1, WASL, RND3, CCNDBP1, TGFB3, CSK, ACAN, SSTR1, IK, PRIMA1, ARHGAP4, CYREN, MARK1, VLDLR, ALDH7A1, CALB2, FANCL, SLC30A2, AQP5, CNTN2, FXYD5, TOX, NR2C2,
DNAH8, LIN7A, SLC25A3, SOCS2, EEF2K, FOXQ1, IMPACT, COL2A1, TOR1A, PDZD4, DSCAM, MKS1, PALS1, LDHC, TNC, TRAPPC9, FLVCR2, SERPINC1, GK, JAM3, CNST, CDON, TBR1, VEGFA, RAB23,
GLE1, SLC6A19, ERP29, AQP3, ZP2, RXFP2, ARHGEF7, HCCS, FXYD3, MSI1, CHRD, POU2F3, FKBP4, MSX1, ADD3, HAP1, PHLDA1, CRX, USP18, TAC1, IGHA1, HMOX1, BMP8B, PVALB, PITX2,
ERAS, MCHR1, HBD, TRH, FGF8, SEMA3A, PIK3CA, NPHP3, CELSR3, QKI, LEP, PLS3, SLC1A3, ARL6, CHGA, DNAJC5, PSEN2, NPB, BMP4, YWHAB, PYY, VIP, KLK8, KCNA5, MRPL49,
BDKRB2, AHSG, HPN, TIMP4, APOD, MAPK14, GML, EFS, ADORA2A, EXTL3, IL10, AMBP, MKKS, EPO, CNTF, GCH1, DSP, SLC12A3, PITX1, LY96, VGF, NDUFB9, NTSR1, VIM, IDH2,
RAB27A, AZGP1, PTPN13, BLOC1S6, WAPL, CLDN5, CHGB, NAA10, SCG5, ACOT13, HTR2C, F2RL1, LGALS3BP, HMBS, GNB1, RASA1, MCOLN1, GALK1, TCHH, PC, CX3CR1, GP2, CCL8, OR10K2, CORT,
FANCC, CCL7, RARA, NDUFS3, PIGA, BMP6, RER1, ADD1, GALT, FBN2, OCLN, SMARCA2, HPX, HSF4, PML, ADM, SPTA1, IGHV5-51, HSD11B1, TP63, SSTR2, FANCD2, MTR, NDUFS7, GRB2,
WDFY2, GC, PGF, ADAMTS13, MT3, GAL, CLU, AQP2, ERCC6, MAN2B1, PAX6, CPVL, PAK4, PARVA, DUSP3, CDH5, KRT84, DNAAF4, RELN, COA8, COL4A2, ACP2, CITED2, C4A, STX4,
SHOC2, ATP6V0A1, MICA, ACHE, PAX2, TSHR, NIPA1, GLI2, DLG5, CCK, CALD1, ANK3, ST13, FGF1, TEF, AQP7, PDLIM1, CXCL1, EDN3, CSPG4, GHR, ALX4, SREBF1, POLB, AQP8,
METTL13, DVL2, BSN, ZYX, GRM3
